Set: adra2a
Species: Homo sapiens
Database: Harmonizome dataset GeneRIF Biological Term Annotations
Description: adrenoceptor alpha 2A. Alpha-2-adrenergic receptors are members of the G protein-coupled receptor superfamily. They include 3 highly homologous subtypes: alpha2A, alpha2B, and alpha2C. These receptors have a critical role in regulating neurotransmitter release from sympathetic nerves and from adrenergic neurons in the central nervous system. Studies in mouse revealed that both the alpha2A and alpha2C subtypes were required for normal presynaptic control of transmitter release from sympathetic nerves in the heart and from central noradrenergic neurons; the alpha2A subtype inhibited transmitter release at high stimulation frequencies, whereas the alpha2C subtype modulated neurotransmission at lower levels of nerve activity. This gene encodes alpha2A subtype and it contains no introns in either its coding or untranslated sequences. [provided by RefSeq, Jul 2008] (NCBI Entrez Gene Database, 150)
Set type: biological term
Association: gene-biological term associations from literature-supported statements describing functions of genes
Measurement: association by literature curation

Genes (8):
ADRA2C, ADRB2, DRD5, ADRA2A, ADRA2B, BDNF, ADRA1A, SLC6A2
